GO term: cellular response to muramyl dipeptide
Species: Sus scrofa
Database: Gene Ontology annotations
Description: Any process that results in a change in state or activity of a cell (in terms of movement, secretion, enzyme production, gene expression, etc.) as a result of a muramyl dipeptide stimulus. Muramyl dipeptide is derived from peptidoglycan.
Identifier: GO:0071225
Parent terms: is a response to muramyl dipeptide; is a cellular response to nitrogen compound; is a cellular response to oxygen-containing compound
Aspect: biological process
Evidence codes: IEA electronic annotation; ISS sequence or structural similarity

Genes annotated directly (2):
- VIM (vimentin): involved in, ISS
- ARHGEF2 (Rho/Rac guanine nucleotide exchange factor 2): involved in, IEA; ISS

Genes annotated directly: involved in, IEA (6):
PTPN22, CHMP5, RIPK2, IRF5, LDOC1, TRIM41
